# acetyltransferase activity

Organism: Dictyostelium discoideum
Source: Gene Ontology annotations
Aspect: molecular function
Evidence codes: IEA electronic annotation

Catalysis of the transfer of an acetyl group to an acceptor molecule.

Genes annotated directly: enables, IEA (42):
- DDB_G0273859 (hypothetical protein)
- DDB_G0288509 (arylamine N-acetyltransferase family protein)
- DDB_G0293514 (hypothetical protein)
- DDB_G0276993 (hypothetical protein)
- DDB_G0288507 (arylamine N-acetyltransferase family protein)
- DDB_G0288865 (hypothetical protein)
- nat13 (GCN5-related N-acetyltransferase)
- DDB_G0292006 (GCN5-related N-acetyltransferase)
- DDB_G0291167 (hypothetical protein)
- DDB_G0271854 (hypothetical protein)
- DDB_G0283545 (hypothetical protein)
- DDB_G0274879 (hypothetical protein)
- DDB_G0267880 (hypothetical protein)
- gcn5 (GCN5-related N-acetyltransferase)
- DDB_G0279851 (GCN5-related N-acetyltransferase)
- DDB_G0280265 (hypothetical protein)
- DDB_G0293062 (hypothetical protein)
- DDB_G0289581 (GCN5-related N-acetyltransferase)
- DDB_G0271470 (hypothetical protein)
- DDB_G0287305 (hypothetical protein)
- DDB_G0287121 (hypothetical protein)
- DDB_G0276117 (hypothetical protein)
- DDB_G0275993 (hypothetical protein)
- DDB_G0286283 (hypothetical protein)
- DDB_G0285831 (hypothetical protein)
- DDB_G0275913 (hypothetical protein)
- DDB_G0277549 (hypothetical protein)
- DDB_G0288981 (hypothetical protein)
- DDB_G0271268 (hypothetical protein)
- DDB_G0287309 (hypothetical protein)
- argB (N-acetylglutamate kinase)
- DDB_G0272424 (GCN5-related N-acetyltransferase)
- DDB_G0286871 (hypothetical protein)
- DDB_G0285013 (hypothetical protein)
- DDB_G0280825 (hypothetical protein)
- DDB_G0281283 (hypothetical protein)
- DDB_G0275507 (hypothetical protein)
- DDB_G0292012 (hypothetical protein)
- DDB_G0273331 (hypothetical protein)
- DDB_G0290449 (GCN5-related N-acetyltransferase)
- DDB_G0288503 (arylamine N-acetyltransferase family protein)
- DDB_G0291073 (hypothetical protein)

Further genes annotated to more specific terms (68):
- DDB_G0267800 (hypothetical protein)
- DDB_G0267804 (hypothetical protein)
- DDB_G0267812 (hypothetical protein)
- DDB_G0267828 (hypothetical protein)
- DDB_G0267988 (hypothetical protein)
- DDB_G0268350 (hypothetical protein)
- DDB_G0269374 (hypothetical protein)
- DDB_G0269402 (hypothetical protein)
- DDB_G0270192 (hypothetical protein)
- DDB_G0270632 (hypothetical protein)
- DDB_G0271384 (hypothetical protein)
- DDB_G0271544 (acetoacetyl-CoA thiolase)
- DDB_G0272194 (hypothetical protein)
- DDB_G0274269 (hypothetical protein)
- DDB_G0274339 (3-ketoacyl-CoA thiolase)
- DDB_G0275017 (HAM group protein)
- DDB_G0275159 (hypothetical protein)
- DDB_G0275189 (hypothetical protein)
- DDB_G0275591 (hypothetical protein)
- DDB_G0275739 (hypothetical protein)
- DDB_G0275835 (hypothetical protein)
- DDB_G0276719 (hypothetical protein)
- DDB_G0277111 (hypothetical protein)
- DDB_G0277495 (hypothetical protein)
- DDB_G0277567 (hypothetical protein)
- DDB_G0278681 (hypothetical protein)
- DDB_G0278749 (hypothetical protein)
- DDB_G0279051 (hypothetical protein)
- DDB_G0279673 (hypothetical protein)
- DDB_G0279699 (HAM group protein)
- DDB_G0279751 (hypothetical protein)
- DDB_G0280453 (hypothetical protein)
- DDB_G0280845 (hypothetical protein)
- DDB_G0281289 (hypothetical protein)
- DDB_G0282155 (hypothetical protein)
- DDB_G0282411 (hypothetical protein)
- DDB_G0283499 (hypothetical protein)
- DDB_G0284063 (hypothetical protein)
- DDB_G0284097 (hypothetical protein)
- DDB_G0284311 (hypothetical protein)
- DDB_G0285047 (hypothetical protein)
- DDB_G0285803 (hypothetical protein)
- DDB_G0286295 (hypothetical protein)
- DDB_G0286315 (transmembrane protein)
- DDB_G0286807 (hypothetical protein)
- DDB_G0288341 (hypothetical protein)
- DDB_G0288555 (hypothetical protein)
- DDB_G0288693 (hypothetical protein)
- DDB_G0288965 (hypothetical protein)
- DDB_G0289019 (hypothetical protein)
- DDB_G0290977 (hypothetical protein)
- DDB_G0291854 (hypothetical protein)
- DDB_G0292230 (hypothetical protein)
- DDB_G0293050 (hypothetical protein)
- DDB_G0293612 (hypothetical protein)
- eco1 (GCN5-related N-acetyltransferase)
- elp3 (GCN5-related N-acetyltransferase)
- gna1 (glucosamine 6-phosphate N-acetyltransferase)
- hbx13 (homeodomain containing protein)
- med15 (hypothetical protein)
- mybW (myb domain-containing protein)
- nat10 (hypothetical protein)
- nat5 (N-acetyltransferase 5)
- nat9 (N-acetyltransferase 9)
- natA (N-acetyltransferase complex subunit)
- pdhC (dihydrolipoamide acetyltransferase)
- taf1 (HAF group protein)
- tra1 (PIKK family protein kinase)

Identifier: GO:0016407
Synonyms: acetylase activity
Parent terms: is a acyltransferase activity, transferring groups other than amino-acyl groups
Child terms with annotated genes: N-acetyltransferase activity (83); S-acetyltransferase activity (1); C-acetyltransferase activity (2); tRNA uridine(34) acetyltransferase activity (1)
